Organism: Rattus norvegicus
Source: Gene Ontology annotations
Aspect: biological process
Evidence codes: IBA biological aspect of ancestor; ISO sequence orthology

Genes annotated directly (5):
- Scrib (scribble planar cell polarity protein): involved in, ISO
- Dlg5 (discs large MAGUK scaffold protein 5): acts upstream of or within, ISO
- Mpp7 (MAGUK p55 scaffold protein 7): involved in, IBA; ISO
- Tjp1 (tight junction protein 1): involved in, ISO
- Actb (actin, beta): involved in, ISO

GO term: protein localization to adherens junction
Any process in which a protein is transported to, and/or maintained at the adherens junction.
Identifier: GO:0071896
Synonyms: protein localisation in adherens junction; protein localisation in cell-cell adherens junction; protein localisation to adherens junction; protein localisation to cell-cell adherens junction; protein localization in adherens junction; protein localization in cell-cell adherens junction
Parent terms: is a protein localization to cell-cell junction
